# symporter activity

Organism: Candida albicans SC5314
Source: Gene Ontology annotations
Aspect: molecular function
Evidence codes: IBA biological aspect of ancestor; IDA direct assay

Enables the active transport of a solute across a membrane by a mechanism whereby two or more species are transported together in the same direction in a tightly coupled process not directly linked to a form of energy other than chemiosmotic energy.

Genes annotated directly (1):
- CNT (Cntp): enables, IDA PMID:15543539; IBA

Further genes annotated to more specific terms (42):
CAALFM_C209280CA CAALFM_C306710WA CAALFM_C404230WA CAALFM_C602650CA CAALFM_C701990CA CAALFM_C702000CA CAALFM_C704160WA CAALFM_CR01220WA CAALFM_CR06790CA CAALFM_CR10770WA DAL5 DAL52 DAL7 DAL8 DAL9 HAK1 HGT1 HGT10 HGT12 HGT13 HGT14 HGT16 HGT17 HGT2 HGT3
HGT4 HGT5 HGT6 HGT7 HGT8 HGT9 ITR1 JEN1 JEN2 MAL31 NUP PHO89 SEO1 TNA1 UGA4 VHT1 XUT1

Identifier: GO:0015293
Parent terms: is a secondary active transmembrane transporter activity
Child terms with annotated genes: solute:monoatomic cation symporter activity (43)
